Organism: Homo sapiens
Source: miEAA, miRWalk GO mature

microRNAs (17):
hsa-let-7b-5p, hsa-miR-101-3p, hsa-miR-128-3p, hsa-miR-148a-3p, hsa-miR-19a-3p, hsa-miR-221-3p, hsa-miR-26b-5p, hsa-miR-27a-3p, hsa-miR-331-3p, hsa-miR-335-5p, hsa-miR-616-3p, hsa-miR-7-5p, hsa-miR-744-5p, hsa-miR-92a-3p, hsa-miR-92b-3p, hsa-miR-93-3p, hsa-miR-93-5p

microRNA set: GO0009605 response to external stimulus
